Meier-Gorlin syndrome 5
Rattus norvegicus, Alliance of Genome Resources disease annotations

A Meier-Gorlin syndrome that has material basis in homozygous or compound heterozygous mutation in the CDC6 gene on chromosome 17q21.

Identifier: DOID:0080516
Synonyms: MGORS5
Parent terms: is a autosomal recessive disease; is a Meier-Gorlin syndrome
Evidence codes: IEA electronic annotation

Associated genes (1):
- Cdc6 (cell division cycle 6): implicated via orthology, IEA based on CDC6 (Hsa)
